Organism: Homo sapiens
Source: Enrichr library Orphanet Augmented 2021
Set type: genes associated with a disease
Resource: http://www.orphadata.org/

Genes (105):
ACAT1, ACY1, ADSL, AIFM1, AIMP2, AK6, ATP5F1C, ATP5MC1, ATP5MC3, ATP5MJ, ATP5PB, BOLA3, CHCHD4, CIAO2A, COA4, COQ3, COQ5, COX17, COX6C, COX7A2, DAP3, DLD, EIF2B3, ETFA, ETFB,
ETFDH, FH, FLAD1, GHITM, GLRX2, GRPEL1, KGD4, LACTB2, LSM3, LSM5, MCTS1, METTL5, MIX23, MRPL13, MRPL16, MRPL20, MRPL21, MRPL22, MRPL24, MRPL27, MRPL36, MRPL40, MRPL46, MRPL48, MRPL58,
MRPS10, MRPS11, MRPS15, MRPS16, MRPS17, MRPS18B, MRPS18C, MRPS22, MRPS28, MRPS33, MRPS35, MRPS7, MTCH2, NAA20, NDUFAB1, NDUFB9, NDUFV2, NIT2, NOP16, OXSM, PCCB, PDHA1, POP5, PPA2, PRDX3,
PSMA1, PSMA2, PSMA3, PSMA4, PSMA5, PSMA6, PSMB1, PSMC2, RPF2, SDHB, SDHD, SFXN4, SLC25A32, SLC35B1, SLIRP, SSBP1, SUCLG1, TACO1, TIMM17A, TIMM8A, TIMM8B, TMEM14B, TOMM5, TRUB2, TSFM,
UCHL3, UQCC5, UQCRC2, UQCRFS1, UQCRQ

Gene list: Multiple acyl-CoA dehydrogenase deficiency, mild type ORPHA:394532
